autophagic cell death
Rattus norvegicus, Gene Ontology annotations

A form of programmed cell death that is accompanied by the formation of autophagosomes. Autophagic cell death is characterized by lack of chromatin condensation and massive vacuolization of the cytoplasm, with little or no uptake by phagocytic cells.

Identifier: GO:0048102
Synonyms: programmed cell death by macroautophagy
Parent terms: is a programmed cell death
Aspect: biological process
Evidence codes: IDA direct assay; IEA electronic annotation; IEP expression pattern; IMP mutant phenotype; ISO sequence orthology; ISS sequence or structural similarity

Genes annotated directly (8):
- Tp53inp1 (tumor protein p53 inducible nuclear protein 1): involved in, ISS; ISO
- Lamp1 (lysosome associated membrane protein 1): involved in, IDA PMID:18690537
- Bnip3 (BCL2 interacting protein 3): involved in, IMP PMID:19539716
- Sh3glb1 (SH3 domain -containing GRB2-like endophilin B1): involved in, ISO
- Cdkn1b (cyclin-dependent kinase inhibitor 1B): involved in, ISO
- Ctsl (cathepsin L): involved in, IEP PMID:16176344
- Cdkn2d (cyclin dependent kinase inhibitor 2D): involved in, IEA; ISO
- Acp2 (acid phosphatase 2, lysosomal): involved in, IDA PMID:18690537
